Organism: Homo sapiens
Source: Harmonizome dataset TargetScan Predicted Conserved microRNA Targets
Set type: microRNA
Association: target gene-microRNA associations predicted using conserved miRNA seed sequences
Measurement: association by computational motif search

Genes (189):
CAND1, IRX5, VCF1, P3H2, AKIRIN2, PHC3, HNRNPA1, WWC3, DCTN4, SP5, SH3RF1, TCEAL8, DNAAF6, BICRAL, KRT10-AS1, ACER3, CHRDL1, HNRNPA1L2, ELP5, CORIN, RBM24, SLC25A12, SHMT1, KITLG, DPYD,
RPRD1A, BACH2, PCDH20, CCNG2, CPNE4, GPD1L, RPS6KA3, SENP5, COPS7B, SLC2A1, TMED2, FAT3, RAF1, YWHAZ, FYTTD1, S100PBP, VGLL4, ZDHHC21, SLC2A4RG, INPP5K, GALNT7, HEATR1, VSIR, MEX3C, HSBP1,
SNRPD1, RAP1B, PAPPA, TET1, ARID4B, NRG3, GLIS2, LHX6, MTF1, PHF6, SORBS1, PEG3, RBMS1, SLITRK2, SCN2A, ARHGAP32, LHX1, UBE2B, KIAA1958, MYLK2, ORMDL2, KMT5A, RAB23, SEMA3A, UBA2,
CRYBG1, DACT1, TENM1, MRPS25, FRMD4A, CDC73, CACNA1H, TNRC6B, CDK2, CHD5, NXPE3, AGPS, STAG2, STAT6, HYOU1, DMRT3, HNRNPA2B1, ARID2, RAB14, CCDC88A, GPAT4, RAB11FIP1, ELAVL3, RBM12, BMPR2,
BID, MTUS2, LACC1, KDM7A, IGF2BP2, CSNK1G3, PAPOLA, EMX2, ZNF280C, MAN2A1, HNRNPA3, UHMK1, CS, SOX6, COBL, RNPS1, AP1S1, ARNT, ANKRD40, CUX1, TMEM170B, EIF2S2, PTPN12, SHOX2, DCX,
SETBP1, LRRC14, CPM, PGBD5, FOXO1, CYRIA, NF2, SLC22A23, FAM135B, CLOCK, MOB1B, NUFIP2, CDC42EP3, ZBTB8B, DNAJB5, EEF2K, MYO5A, SCRN1, NEUROG2, LIMK2, EI24, TMEM33, PRELID3B, MYBL1, SYT14,
RIC3, SYT13, WWTR1, AHCTF1, ANKRD23, ONECUT2, QTMAN, ADAMTS15, CIC, NAPA, MID1, IL13RA1, ANTXR1, STAMBP, RHOG, NAA15, ELL2, GABRB3, PLA2G2D, ABL2, PALM2AKAP2, TCF4, WWC2, SLAIN2, CACNA1C,
PGR, SLC26A9, DNAJC18, SBNO1, TMEM167A, SHB, RUNX1T1, DYRK2, HIPK2, RMND5A, MBTD1, FZD4, CALU, ARRB1

Gene list: hsa-miR-649
microRNA 649. microRNAs (miRNAs) are short (20-24 nt) non-coding RNAs that are involved in post-transcriptional regulation of gene expression in multicellular organisms by affecting both the stability and translation of mRNAs. miRNAs are transcribed by RNA polymerase II as part of capped and polyadenylated primary transcripts (pri-miRNAs) that can be either protein-coding or non-coding. The primary transcript is cleaved by the Drosha ribonuclease III enzyme to produce an approximately 70-nt stem-loop precursor miRNA (pre-miRNA), which is further cleaved by the cytoplasmic Dicer ribonuclease to generate the mature miRNA and antisense miRNA star (miRNA*) products. The mature miRNA is incorporated into a RNA-induced silencing complex (RISC), which recognizes target mRNAs through imperfect base pairing with the miRNA and most commonly results in translational inhibition or destabilization of the target mRNA. The RefSeq represents the predicted microRNA stem-loop. [provided by RefSeq, Sep 2009] (NCBI Entrez Gene Database, 693234)
Link: http://www.targetscan.org/cgi-bin/targetscan/vert_70/targetscan.cgi?mirg=hsa-miR-649
